Organism: Homo sapiens
Source: Alliance of Genome Resources disease annotations
Evidence codes: IAGP association of genotype and phenotype; IEA electronic annotation

Associated genes (2):
- KDM4B (lysine demethylase 4B): implicated, IAGP PMID:21785329
- TP53 (tumor protein p53): implicated via orthology, IEA based on tp53 (Dre)

Disease: malignant peripheral nerve sheath tumor
Identifier: DOID:5940
Synonyms: malignant neoplasm of the peripheral nerve sheath; malignant peripheral nerve sheath tumors
Parent terms: is a peripheral nerve sheath neoplasm; is a peripheral nerve schwannoma
